# Staurosporine, N-benzoyl-

Organism: Homo sapiens
Source: DSigDB
Evidence: kinase inhibitor profiling, RBC panel

Targets (49):
- TYK2 (tyrosine kinase 2): 8.26% of control activity at 0.5uM
- AURKA (aurora kinase A): 4.48% of control activity at 0.5uM
- PKN2 (protein kinase N2): 11.43% of control activity at 0.5uM
- FLT3 (fms related receptor tyrosine kinase 3): 2.41% of control activity at 0.5uM
- JAK2 (Janus kinase 2): 8.94% of control activity at 0.5uM
- PHKG1 (phosphorylase kinase catalytic subunit gamma 1): 2.34% of control activity at 0.5uM
- AURKB (aurora kinase B): 2.96% of control activity at 0.5uM
- MELK (maternal embryonic leucine zipper kinase): 4.87% of control activity at 0.5uM
- FLT4 (fms related receptor tyrosine kinase 4): 10.86% of control activity at 0.5uM
- RPS6KA3 (ribosomal protein S6 kinase A3): 3.19% of control activity at 0.5uM
- PRKCE (protein kinase C epsilon): 10.68% of control activity at 0.5uM
- IKBKE (inhibitor of nuclear factor kappa B kinase subunit epsilon): 9.85% of control activity at 0.5uM
- PRKG2 (protein kinase cGMP-dependent 2): -9.42% of control activity at 0.5uM
- RPS6KA1 (ribosomal protein S6 kinase A1): 0.43% of control activity at 0.5uM
- NTRK3 (neurotrophic receptor tyrosine kinase 3): 3.76% of control activity at 0.5uM
- NTRK1 (neurotrophic receptor tyrosine kinase 1): 5.85% of control activity at 0.5uM
- STK4 (serine/threonine kinase 4): 5.58% of control activity at 0.5uM
- RPS6KA5 (ribosomal protein S6 kinase A5): 13.22% of control activity at 0.5uM
- PKN1 (protein kinase N1): 1.37% of control activity at 0.5uM
- TSSK1B (testis specific serine kinase 1B): 8.24% of control activity at 0.5uM
- PRKCB (protein kinase C beta): 9.54% of control activity at 0.5uM
- PRKCD (protein kinase C delta): 10.93% of control activity at 0.5uM
- MAP3K9 (mitogen-activated protein kinase kinase kinase 9): 0.45% of control activity at 0.5uM
- ROS1 (ROS proto-oncogene 1, receptor tyrosine kinase): 6.53% of control activity at 0.5uM
- MARK1 (microtubule affinity regulating kinase 1): 4.09% of control activity at 0.5uM
- LRRK2 (leucine rich repeat kinase 2): 8.46% of control activity at 0.5uM
- MAP3K10 (mitogen-activated protein kinase kinase kinase 10): 3.15% of control activity at 0.5uM
- PDGFRB (platelet derived growth factor receptor beta): 14.8% of control activity at 0.5uM
- MAP3K11 (mitogen-activated protein kinase kinase kinase 11): 1.38% of control activity at 0.5uM
- CSF1R (colony stimulating factor 1 receptor): 6.65% of control activity at 0.5uM
- TBK1 (TANK binding kinase 1): 3.22% of control activity at 0.5uM
- NUAK1 (NUAK family kinase 1): 2.71% of control activity at 0.5uM
- RPS6KA2 (ribosomal protein S6 kinase A2): 3.06% of control activity at 0.5uM
- SIK2 (salt inducible kinase 2): 11.7% of control activity at 0.5uM
- MARK3 (microtubule affinity regulating kinase 3): 4.76% of control activity at 0.5uM
- CAMKK2 (calcium/calmodulin dependent protein kinase kinase 2): 3.9% of control activity at 0.5uM
- HCK (HCK proto-oncogene, Src family tyrosine kinase): 14.9% of control activity at 0.5uM
- STK3 (serine/threonine kinase 3): 1.93% of control activity at 0.5uM
- NTRK2 (neurotrophic receptor tyrosine kinase 2): 12.82% of control activity at 0.5uM
- TNK2 (tyrosine kinase non receptor 2): 0.49% of control activity at 0.5uM
- AURKC (aurora kinase C): 12.02% of control activity at 0.5uM
- JAK3 (Janus kinase 3): 0.78% of control activity at 0.5uM
- MAP4K5 (mitogen-activated protein kinase kinase kinase kinase 5): 7.01% of control activity at 0.5uM
- MAP4K4 (mitogen-activated protein kinase kinase kinase kinase 4): 7.25% of control activity at 0.5uM
- MAP4K2 (mitogen-activated protein kinase kinase kinase kinase 2): 5.17% of control activity at 0.5uM
- RPS6KA6 (ribosomal protein S6 kinase A6): 1.15% of control activity at 0.5uM
- MARK4 (microtubule affinity regulating kinase 4): 3.16% of control activity at 0.5uM
- PRKG1 (protein kinase cGMP-dependent 1): 8.37% of control activity at 0.5uM
- MARK2 (microtubule affinity regulating kinase 2): 3.53% of control activity at 0.5uM
